# erythropoietin receptor activity

Organism: Canis lupus familiaris
Source: Gene Ontology annotations
Aspect: molecular function
Evidence codes: IBA biological aspect of ancestor; IEA electronic annotation

Combining with erythropoietin and transmitting the signal from one side of the membrane to the other to initiate a change in cell activity.

Genes annotated directly (1):
- EPOR (erythropoietin receptor): enables, IBA; IEA

Identifier: GO:0004900
Parent terms: is a cytokine receptor activity
